orofacial cleft
Homo sapiens, Harmonizome dataset GWASdb SNP-Disease Associations

Link: http://jjwanglab.org/gwasdb/gwasdb2/gwasdb2/go_trait/DOID:0050567
Set type: disease
Association: gene-disease associations by manual GWAS curation
Measurement: genetic association by data aggregation from genome-wide association and other genetic association studies

Genes (276):
ABCA4, IRF6, SHTN1, UTP25, PAX7, TRAF3IP3, THADA, JAM3, ADTRP, NTN1, SYT14, SEMA4D, ARHGAP29, SH3BP4, TXNDC16, EPHA3, FILIP1L, ZIC2, CSMD1, COL8A1, TTC27, BEST3, ARHGAP8, LINC00486, FMN1,
PCDH7, PAK1, ACOT12, LTBP1, DOCK2, RASGRF2, MTUS1, ARHGAP27P1, KCNK10, PLEKHM1P1, NKAIN3, CADM1, BMP6, CCDC38, SYT17, CYRIA, KLHL1, NTRK2, ATXN3, PAX5, NCKAP5, MAST4, FHIT, CHD1L, GRM7,
FGFR2, FRMD3, FER1L5, CACNA2D4, CYLD, PRSS23, OR5AR1, PRRT3, SMCO4, PRTG, PPP2R5C, PBX1, NELL1, NCOR2, CACNA1D, SLC8A1, TRAPPC11, RGS6, ZFHX3, OR8U3, TRIO, GABBR2, PTPRD, KLHL26, NINJ2,
LVRN, CD247, ANKRD18CP, USP31, LAMA1, A1CF, NTNG1, FAM227B, SEC16A, POU5F1, RBM20, TCP11L2, GPR137C, ZNF608, FGFBP1, FHOD3, SOX5, TKT, RYR2, CTNND2, LINC00536, PPP4R4, PARD6B, KALRN, CNTN6,
ENO4, OR9G1, HCG9, PRICKLE1, DOCK8, SCG5, NCOA2, SKINT1L, PMM2, TAP2, DLG2, KIF6, PID1, PTGER3, ITGAV, SUGP2, RHPN2, SMARCA2, PTPRM, MACROD2, DLC1, GIPC3, ST6GALNAC3, CYP4Z1, GPR39,
DLG1, BRINP3, MSX2, KREMEN1, PDE10A, SCN10A, SECISBP2L, NRG1, LIMCH1, MVB12B, SAP30BP, ZNF385B, MIR31HG, PHLDB2, KCNE1, RBFOX3, SLC6A3, WDR46, PDE8B, IGSF11, CCNY, PDE1C, OR8K1, EML6, CDH12,
ASIC2, MROH2A, PHF1, TANC2, SHC4, ABI3BP, TP63, SGSM2, PTPRT, ZNF618, FBXL17, CDYL, LOC100132891, EXPH5, FAXC, LARP1, UBQLN1, INPP5E, FRMD4B, ASTN2, APBA1, TTL, GLP1R, FAM187B, NLGN1,
KCNMA1, AASS, ENDOD1, SPOCD1, MAP2K5, DNAH11, HFE, KCNIP1, PRR16, ZNF839, TMEFF2, CNGB3, SPOCK1, ECSIT, ZMYND8, HABP2, DOK5, NR5A2, USP45, ZFP57, THEM5, LOC643542, DSCAML1, RBFOX1, PTGFR,
AXIN1, FUT2, PRKCB, HS6ST3, MINK1, GRHL3, PACRG, TGM6, SLC2A5, PLPP4, HSD11B1, APPL1, OSBPL3, C1S, ANXA10, FMN2, LOC284395, LINGO2, PLEKHH2, KCNH7, ASCC3, PHACTR2, FRMD1, ITPKB, PLXDC2,
KCNQ1, LRRIQ3, LOC284294, CHRM5, ABCB5, CIDEA, SYNGR1, PARD3, ZNF831, LOC285768, PDZD2, CDC50CP, C1orf198, WWOX, NCAM1, FMO5, MMP16, HIVEP3, SH3GL3, LILRB2, PKIB, MYO3B, FAM124A, ARHGEF26-AS1, LOC100505940,
PRKG1, UNQ6494, LINC02898, EPB41L4A, SMAP2, DAAM2, DGKG, TMCO4, SLC25A21, TTR, C3orf52, ALG14, NFRKB, PALLD, NAALADL2, CLYBL, SHROOM3, NFIB, SLIT3, FLT4, PON2, ARHGEF18, DOCK4, HS6ST1, FAT1,
DYSF
